GO term: biogenic amine biosynthetic process
Species: Drosophila melanogaster
Database: Gene Ontology annotations
Description: The chemical reactions and pathways occurring at the level of individual cells resulting in the formation of any of a group of naturally occurring, biologically active amines, such as norepinephrine, histamine, and serotonin, many of which act as neurotransmitters.
Identifier: GO:0042401
Synonyms: biogenic amine anabolism; biogenic amine biosynthesis; biogenic amine formation; biogenic amine synthesis; cellular biogenic amine biosynthetic process
Parent terms: is a biogenic amine metabolic process; is a amine biosynthetic process
Child terms with annotated genes: histamine biosynthetic process (3); octopamine biosynthetic process (4); polyamine biosynthetic process (5); catecholamine biosynthetic process (5)
Aspect: biological process
Evidence codes: IMP mutant phenotype

Genes annotated directly (1):
- w (white): involved in, IMP PMID:18385379

Further genes annotated to more specific terms (16):
Balat, CG5235, Ddc, Hdc, Hn, Odc1, Odc2, olf413, ple, SamDC, Sms, SpdS, t, Tbh, Tdc2, Trhn
